Organism: Homo sapiens
Source: Harmonizome dataset DGIdb Drug Targets 2026
Set type: drug
Association: protein-drug associations by data aggregation and curation
Measurement: association by data aggregation

Genes (11):
ATP7B GNB3 UGT1A3 SLCO1B3 AGTR1 ABCG2 NPSR1 USP1 HSD17B10 NFE2L2 EHMT2

Set: TELMISARTAN
Link: https://dgidb.org/results?searchType=drug&searchTerms=TELMISARTAN
